Relations of Homo sapiens SPTSSB in MSigDB transcription factor motif sets, through Pathway Commons

SPTSSB has its expression controlled by CRX; E2F1; GATA1; HNF1A; MAZ; PITX2; RB1; SP1; TFDP1.